NCI-H1373
Homo sapiens, Harmonizome dataset Klijn et al., Nat. Biotechnol., 2015 Cell Line Gene Mutation Profiles

Set type: cell line
Association: gene-cell line associations by mutation of gene in cell line
Measurement: single nucleotide polymorphism by microarray

Genes (136):
ACO1, ACSF3, ADCY3, ADGRF4, AHCYL1, AHNAK2, ANKEF1, ARMC8, ASAP1, ASXL1, B4GALNT1, BAIAP2L1, BCAR3, BORCS8-MEF2B, C6orf62, CALB2, CAMK2D, CASP2, CCNE1, CCP110, CD63, CDKN2A, CDON, CEP295, CLU,
DCTN1, DDIAS, DHX57, DIAPH2, DNASE1L1, EHBP1, ELP4, ENTREP3, EPHA2, FAM133B, FASTK, FASTKD1, FBLN1, FBXO33, FBXO41, FHL2, FN1, FRMD6, GALNT5, GATAD1, GBF1, GCN1, GIGYF1, GOLIM4, GTPBP10,
GTPBP3, HDAC4, HLA-DRB4, IARS2, IL11, IPO4, JUN, JUP, KCNK5, KRAS, KYNU, LAMC1, LGR4, LMTK2, LRIG2, LTBP2, MACIR, MAMLD1, MAN2A1, MAP1B, MARS1, MEF2B, MICALL2, MON1B, MOXD1,
MTERF2, MYBBP1A, MYO10, NAAA, NAV3, NDRG1, NDUFC2, NDUFC2-KCTD14, NF1, NOL6, NUBP2, OBSL1, P3H4, PAK1, PCNX2, PER1, PGS1, PHB2, PIM3, PPDPF, PRKCD, PTDSS1, PTPRE, PTPRF, RAB11FIP2,
RACK1, RERE, RHOT2, RIOK2, RNF26, RPGRIP1L, SAMD9, SGO2, SLC12A7, SLC35B4, SLC5A10, SLCO2A1, SMNDC1, SNRPB, SNX14, SPAST, SPNS1, SPPL2A, SRD5A1, STXBP1, TAOK3, TDRD7, TENM3, TIAM1, TMLHE,
TNNT1, TRIM23, TSC2, TUBGCP5, UBE2O, USP4, VCAN, YLPM1, ZNF197, ZNF607, ZNF768
